# multifactorial

Organism: Homo sapiens
Source: Harmonizome dataset GeneRIF Biological Term Annotations
Set type: biological term
Association: gene-biological term associations from literature-supported statements describing functions of genes
Measurement: association by literature curation

Genes (51):
MECP2 KIT NOS3 MEFV NKX2-5 CYP27A1 IL6 LEPR NF2 ABCG2 GATA1 CACNA1C HFE NAT1 RBP4 TYMS ABCB1 APOE CKM SH3GL1 UGT1A1 DRD4 JPH3 SCRIB GRN
PROZ BRCA2 HLA-DRB1 WWC1 CYP11A1 GBA1 TP53 MAPT LTA CALB2 BRCA1 CD14 CYP2B6 FABP4 AHSG MAOA CFTR TNFRSF1A EGLN1 KRT8 BDNF SLC6A4 ACE MTHFR LPIN2
CASR
